Cell type: Monocyte, Spleen
Species: Homo sapiens
Database: CellMarker 2.0
Cell Ontology: CL:0000576
Papers: LPS administration increases CD11b(+) c-Fms(+) CD14(+) cell population that possesses osteoclast differentiation potential in mice. Cytotechnology 2017 (PMID 28429166) | scRNA-seq assessment of the human lung, spleen, and esophagus tissue stability after cold preservation. Genome biology 2020 (PMID 31892341) | Single-cell RNA sequencing reveals the heterogeneity of liver-resident immune cells in human. Cell discovery 2020 (PMID 32351704) | geneBasis: an iterative approach for unsupervised selection of targeted gene panels from scRNA-seq. Genome biology 2021 (PMID 34872616)
Tissue: Spleen
Condition: normal

Marker genes (12):
- FTL (ferritin light chain): experiment (PMID 34872616)
- CD14 (CD14 molecule): experiment (PMID 28429166, 31892341, 32351704, 34872616)
- S100A6 (S100 calcium binding protein A6): experiment (PMID 34872616)
- S100A8 (S100 calcium binding protein A8): experiment (PMID 34872616)
- LYZ (lysozyme): experiment (PMID 34872616)
- VCAN (versican): experiment (PMID 31892341, 34872616)
- ITGAM (integrin subunit alpha M): experiment (PMID 28429166)
- S100A9 (S100 calcium binding protein A9): experiment (PMID 34872616)
- S100A12 (S100 calcium binding protein A12): experiment (PMID 34872616)
- LGALS1 (galectin 1): experiment (PMID 34872616)
- S100A4 (S100 calcium binding protein A4): experiment (PMID 34872616)
- FCN1 (ficolin 1): experiment (PMID 31892341, 34872616)
